# protein import into peroxisome matrix, translocation

Organism: Caenorhabditis elegans
Source: Gene Ontology annotations
Aspect: biological process
Evidence codes: IBA biological aspect of ancestor

The process in which proteins are moved across the peroxisomal membrane into the matrix. It is likely that the peroxisome targeting sequence receptor remains associated with cargo proteins during translocation.

Genes annotated directly (1):
- prx-5 (TPR_REGION domain-containing protein): involved in, IBA

Identifier: GO:0016561
Synonyms: peroxisome matrix protein import, translocation; protein translocation during peroxisome matrix protein import; protein translocation during protein import into peroxisome matrix; protein translocation during protein transport into peroxisome matrix; protein transport into peroxisome matrix, translocation
Parent terms: is a intracellular protein transmembrane transport; part of protein import into peroxisome matrix
